microRNA set: phagocytic vesicle (GO:0045335)
Species: Rattus norvegicus
Database: miEAA, GO Annotations indirect mature

microRNAs (14):
rno-let-7a-5p rno-let-7b-5p rno-let-7c-5p rno-let-7d-3p rno-let-7i-5p rno-miR-129-5p rno-miR-138-5p rno-miR-185-5p rno-miR-223-3p rno-miR-30a-5p rno-miR-320-3p rno-miR-378a-5p rno-miR-382-5p rno-miR-92a-3p
